Organism: Homo sapiens
Source: Enrichr library Orphanet Augmented 2021
Set type: genes associated with a disease
Resource: http://www.orphadata.org/

Genes (100):
- ARHGAP11A (Rho GTPase activating protein 11A)
- ASPM (assembly factor for spindle microtubules)
- ATAD2 (ATPase family AAA domain containing 2)
- BHLHE23 (basic helix-loop-helix family member e23)
- BRCA1 (BRCA1 DNA repair associated)
- BUB1 (BUB1 mitotic checkpoint serine/threonine kinase)
- BUB1B (BUB1 mitotic checkpoint serine/threonine kinase B)
- CCDC15 (coiled-coil domain containing 15)
- CCNA2 (cyclin A2)
- CCT2 (chaperonin containing TCP1 subunit 2)
- CDC25A (cell division cycle 25A)
- CDC45 (cell division cycle 45)
- CDC6 (cell division cycle 6)
- CDCA2 (cell division cycle associated 2)
- CDK1 (cyclin dependent kinase 1)
- CDK6 (cyclin dependent kinase 6)
- CENPE (centromere protein E)
- CENPF (centromere protein F)
- CENPU (centromere protein U)
- CEP57L1 (centrosomal protein 57 like 1)
- CEP70 (centrosomal protein 70)
- CHEK1 (checkpoint kinase 1)
- CKAP2L (cytoskeleton associated protein 2L)
- CSNK2A1 (casein kinase 2 alpha 1)
- DEPDC1B (DEP domain containing 1B)
- DIAPH3 (diaphanous related formin 3)
- DLGAP5 (DLG associated protein 5)
- DNA2 (DNA replication helicase/nuclease 2)
- DNMT3B (DNA methyltransferase 3 beta)
- DNTT (DNA nucleotidylexotransferase)
- DSCC1 (DNA replication and sister chromatid cohesion 1)
- DTL (denticleless E3 ubiquitin protein ligase adapter)
- DYRK3 (dual specificity tyrosine phosphorylation regulated kinase 3)
- E2F7 (E2F transcription factor 7)
- E2F8 (E2F transcription factor 8)
- ECT2 (epithelial cell transforming 2)
- EXO1 (exonuclease 1)
- FBXO5 (F-box protein 5)
- HASPIN (histone H3 associated protein kinase)
- HMGB3P12 (high mobility group box 3 pseudogene 12)
- HMHB1 (histocompatibility minor HB-1)
- HMMR (hyaluronan mediated motility receptor)
- IGLL1 (immunoglobulin lambda like polypeptide 1)
- IQCH (IQ motif containing H)
- JADE3 (jade family PHD finger 3)
- KDM1A (lysine demethylase 1A)
- KIF11 (kinesin family member 11)
- KIF14 (kinesin family member 14)
- KIF15 (kinesin family member 15)
- KIF18A (kinesin family member 18A)
- KIF20A (kinesin family member 20A)
- KIF24 (kinesin family member 24)
- KIF4A (kinesin family member 4A)
- KNL1 (kinetochore scaffold 1)
- KNTC1 (kinetochore associated 1)
- LDC1P (leucine decarboxylase 1, pseudogene)
- LIN9 (lin-9 DREAM MuvB core complex component)
- MCM10 (minichromosome maintenance 10 replication initiation factor)
- MELK (maternal embryonic leucine zipper kinase)
- MND1 (meiotic nuclear divisions 1)
- MSH6 (mutS homolog 6)
- NCAPD3 (non-SMC condensin II complex subunit D3)
- NCAPG (non-SMC condensin I complex subunit G)
- NEIL3 (nei like DNA glycosylase 3)
- NEK2 (NIMA related kinase 2)
- NUF2 (NUF2 component of NDC80 kinetochore complex)
- OR10R2 (olfactory receptor family 10 subfamily R member 2)
- OR10R3P (olfactory receptor family 10 subfamily R member 3 pseudogene)
- PAICS (phosphoribosylaminoimidazole carboxylase and phosphoribosylaminoimidazolesuccinocarboxamide synthase)
- PCNA (proliferating cell nuclear antigen)
- PHF6 (PHD finger protein 6)
- PLK4 (polo like kinase 4)
- POLE2 (DNA polymerase epsilon 2, accessory subunit)
- POLQ (DNA polymerase theta)
- RAD51AP1 (RAD51 associated protein 1)
- RAD54B (RAD54 homolog B)
- RAG1 (recombination activating 1)
- RAG2 (recombination activating 2)
- RBBP8 (RB binding protein 8, endonuclease)
- RFC1 (replication factor C subunit 1)
- RRM1 (ribonucleotide reductase catalytic subunit M1)
- SCML2 (Scm polycomb group protein like 2)
- SKA3 (spindle and kinetochore associated complex subunit 3)
- SKP2 (S-phase kinase associated protein 2)
- SMC2 (structural maintenance of chromosomes 2)
- SMC4 (structural maintenance of chromosomes 4)
- STIL (STIL centriolar assembly protein)
- SUV39H2 (SUV39H2 histone lysine methyltransferase)
- TFDP2 (transcription factor Dp-2)
- TICRR (TOPBP1 interacting checkpoint and replication regulator)
- TOP2A (DNA topoisomerase II alpha)
- TOP2B (DNA topoisomerase II beta)
- TPX2 (TPX2 microtubule nucleation factor)
- TTK (TTK protein kinase)
- UGT3A2 (UDP glycosyltransferase family 3 member A2)
- VPREB1 (V-set pre-B cell surrogate light chain 1)
- WDHD1 (WD repeat and HMG-box DNA binding protein 1)
- WEE1 (WEE1 G2 checkpoint kinase)
- ZNF730 (zinc finger protein 730)
- ZNF887P (zinc finger protein 887, pseudogene)

Gene set: Combined immunodeficiency with granulomatosis ORPHA:157949
